Organism: Homo sapiens
Source: DisGeNET, all sources
Class: Finding

Score 0.1 to 0.3 (117):
- RERE (arginine-glutamic acid dipeptide repeats)
- ATRX (ATRX chromatin remodeler)
- BUB1 (BUB1 mitotic checkpoint serine/threonine kinase)
- BUB1B (BUB1 mitotic checkpoint serine/threonine kinase B)
- CHRNA1 (cholinergic receptor nicotinic alpha 1 subunit)
- CHRND (cholinergic receptor nicotinic delta subunit)
- CHRNG (cholinergic receptor nicotinic gamma subunit)
- COL11A2 (collagen type XI alpha 2 chain)
- EDA (ectodysplasin A)
- EFNB1 (ephrin B1)
- FGFR3 (fibroblast growth factor receptor 3)
- GABRD (gamma-aminobutyric acid type A receptor subunit delta)
- GATA1 (GATA binding protein 1)
- GHR (growth hormone receptor)
- GLB1 (galactosidase beta 1)
- GLI2 (GLI family zinc finger 2)
- GLI3 (GLI family zinc finger 3)
- HSPA9 (heat shock protein family A (Hsp70) member 9)
- HSPG2 (heparan sulfate proteoglycan 2)
- MAN2B1 (mannosidase alpha class 2B member 1)
- MYH3 (myosin heavy chain 3)
- OTX2 (orthodenticle homeobox 2)
- PAX3 (paired box 3)
- PDE4D (phosphodiesterase 4D)
- PEPD (peptidase D)
- PEX12 (peroxisomal biogenesis factor 12)
- PKHD1 (PKHD1 ciliary IPT domain containing fibrocystin/polyductin)
- POU1F1 (POU class 1 homeobox 1)
- PRKAR1A (protein kinase cAMP-dependent type I regulatory subunit alpha)
- PROP1 (PROP paired-like homeobox 1)
- PTPN11 (protein tyrosine phosphatase non-receptor type 11)
- DPF2 (double PHD fingers 2)
- RET (ret proto-oncogene)
- RMRP (RNA component of mitochondrial RNA processing endoribonuclease)
- RPL5 (ribosomal protein L5)
- RPL11 (ribosomal protein L11)
- RPL15 (ribosomal protein L15)
- RPL18 (ribosomal protein L18)
- RPL26 (ribosomal protein L26)
- RPL27 (ribosomal protein L27)
- RPL35A (ribosomal protein L35a)
- RPS7 (ribosomal protein S7)
- RPS10 (ribosomal protein S10)
- RPS15A (ribosomal protein S15a)
- RPS17 (ribosomal protein S17)
- RPS19 (ribosomal protein S19)
- RPS24 (ribosomal protein S24)
- RPS26 (ribosomal protein S26)
- RPS27 (ribosomal protein S27)
- RPS28 (ribosomal protein S28)
- RPS29 (ribosomal protein S29)
- SKI (SKI proto-oncogene)
- SMARCA4 (SWI/SNF related BAF chromatin remodeling complex subunit ATPase 4)
- SMARCB1 (SWI/SNF related BAF chromatin remodeling complex subunit B1)
- SMARCC2 (SWI/SNF related BAF chromatin remodeling complex subunit C2)
- SMARCE1 (SWI/SNF related BAF chromatin remodeling complex subunit E1)
- SOX3 (SRY-box transcription factor 3)
- SOX4 (SRY-box transcription factor 4)
- SOX9 (SRY-box transcription factor 9)
- SOX11 (SRY-box transcription factor 11)
- TBX1 (T-box transcription factor 1)
- TFAP2B (transcription factor AP-2 beta)
- TRAF6 (TNF receptor associated factor 6)
- ARID1A (AT-rich interaction domain 1A)
- KCNAB2 (potassium voltage-gated channel subfamily A regulatory beta subunit 2)
- ITGA8 (integrin subunit alpha 8)
- HESX1 (HESX homeobox 1)
- BUB3 (BUB3 mitotic checkpoint protein)
- TRIP13 (thyroid hormone receptor interactor 13)
- SNAP29 (synaptosome associated protein 29)
- PIGL (phosphatidylinositol glycan anchor biosynthesis class L)
- SKIC3 (SKI3 subunit of superkiller complex)
- CEP57 (centrosomal protein 57)
- HDAC6 (histone deacetylase 6)
- APC2 (APC regulator of Wnt signaling pathway 2)
- EDAR (ectodysplasin A receptor)
- RPL35 (ribosomal protein L35)
- RPGRIP1L (RPGRIP1 like)
- TCTN3 (tectonic family member 3)
- ABCA12 (ATP binding cassette subfamily A member 12)
- PHGDH (phosphoglycerate dehydrogenase)
- FGF20 (fibroblast growth factor 20)
- B9D1 (B9 domain containing 1)
- SETD2 (SET domain containing 2, histone lysine methyltransferase)
- PSAT1 (phosphoserine aminotransferase 1)
- GMNN (geminin DNA replication inhibitor)
- WDPCP (WD repeat containing planar cell polarity effector)
- TMEM216 (transmembrane protein 216)
- ADA2 (adenosine deaminase 2)
- MKS1 (MKS transition zone complex subunit 1)
- CEP55 (centrosomal protein 55)
- FAM20C (FAM20C golgi associated secretory pathway kinase)
- RPGRIP1 (RPGR interacting protein 1)
- ARID1B (AT-rich interaction domain 1B)
- CC2D2A (coiled-coil and C2 domain containing 2A)
- EDA2R (ectodysplasin A2 receptor)
- ALX4 (ALX homeobox 4)
- PRDM16 (PR/SET domain 16)
- NSD1 (nuclear receptor binding SET domain protein 1)
- LMBR1 (limb development membrane protein 1)
- TMEM231 (transmembrane protein 231)
- CSPP1 (centrosome and spindle pole associated protein 1)
- TCTN2 (tectonic family member 2)
- GREB1L (GREB1 like retinoic acid receptor coactivator)
- CEP290 (centrosomal protein 290)
- B9D2 (B9 domain containing 2)
- TMEM107 (transmembrane protein 107)
- LHX4 (LIM homeobox 4)
- TSR2 (TSR2 ribosome maturation factor)
- TMEM67 (transmembrane protein 67)
- TWIST2 (twist family bHLH transcription factor 2)
- KDF1 (keratinocyte differentiation factor 1)
- EDARADD (EDAR associated via death domain)
- BMPER (BMP binding endothelial regulator)
- ARID2 (AT-rich interaction domain 2)
- DZIP1L (DAZ interacting zinc finger protein 1 like)
- NALCN (sodium leak channel, non-selective)

Disease: Depressed nasal ridge
UMLS: C1842876
